Disease: polyomavirus-associated nephropathy
Species: Mus musculus
Database: Alliance of Genome Resources disease annotations
Description: A viral infectious disease has material basis in BK polyomavirus (Betapolyomavirus hominis).
Identifier: DOID:0040086
Synonyms: PVAN
Parent terms: is a kidney disease; is a viral infectious disease
Evidence codes: IEA electronic annotation

Associated genes (2):
- Kir3dl1 (killer cell immunoglobulin-like receptor, three domains, long cytoplasmic tail, 1): implicated via orthology, IEA based on KIR3DS1 (Hsa)
- Kir3dl2 (killer cell immunoglobulin-like receptor, three domains, long cytoplasmic tail, 2): implicated via orthology, IEA based on KIR3DS1 (Hsa)
